Organism: Homo sapiens
Source: Harmonizome dataset MiRTarBase microRNA Targets
Set type: microRNA
Association: target gene-microRNA associations from low-throughput or high-throughput microRNA targeting studies
Measurement: association by data aggregation

Genes (1):
- PRDX6 (peroxiredoxin 6)

Set: hsa-miR-632
microRNA 632. microRNAs (miRNAs) are short (20-24 nt) non-coding RNAs that are involved in post-transcriptional regulation of gene expression in multicellular organisms by affecting both the stability and translation of mRNAs. miRNAs are transcribed by RNA polymerase II as part of capped and polyadenylated primary transcripts (pri-miRNAs) that can be either protein-coding or non-coding. The primary transcript is cleaved by the Drosha ribonuclease III enzyme to produce an approximately 70-nt stem-loop precursor miRNA (pre-miRNA), which is further cleaved by the cytoplasmic Dicer ribonuclease to generate the mature miRNA and antisense miRNA star (miRNA*) products. The mature miRNA is incorporated into a RNA-induced silencing complex (RISC), which recognizes target mRNAs through imperfect base pairing with the miRNA and most commonly results in translational inhibition or destabilization of the target mRNA. The RefSeq represents the predicted microRNA stem-loop. [provided by RefSeq, Sep 2009] (NCBI Entrez Gene Database, 693217)
Link: http://mirtarbase.mbc.nctu.edu.tw/php/detail.php?mirtid=MIRT004940
